# myosin binding

Organism: Homo sapiens
Source: Harmonizome dataset GO Molecular Function Annotations 2025
Set type: molecular function
Association: gene-molecular function associations from curated gene annotations
Measurement: association by literature curation

Interacting selectively and non-covalently with any part of a myosin complex; myosins are any of a superfamily of molecular motor proteins that bind to actin and use the energy of ATP hydrolysis to generate force and movement along actin filaments. (Gene Ontology, GO_0017022)

Genes (58):
ACTA1, ACTC1, ARFGEF1, CALD1, CORO1A, CXCR4, DMD, GCSAM, GIPC1, GSN, HAP1, KIRREL1, LARP6, LLGL1, LLGL2, LMTK2, MLPH, MYBPC1, MYBPC3, MYH8, MYL12A, MYL12B, MYL2, MYL9, MYLK2,
MYOC, MYRIP, NKD2, NPC1L1, NPHS1, PYCARD, RAB10, RAB11A, RAB14, RAB25, RAB27B, RAB39B, RAB3A, RAB3B, RAB3C, RAB3D, RAB43, RAB6A, RAB6B, RAB8A, RALA, RHOA, SHROOM1, SHROOM4, SPATA6,
STXBP5, STXBP5L, TOM1, TRAK1, TRAK2, TRIM32, TRIOBP, USH2A

Link: http://amigo.geneontology.org/amigo/term/GO:0017022
